Transcription factor: Heyl (hairy/enhancer-of-split related with YRPW motif-like)
Species: Mus musculus
Database: TransmiR v3, ChIP-seq

Level 1: binding at a predicted promoter (2):
- mmu-mir-101c
- mmu-mir-6236
